Set: MP:0001847 brain inflammation
Species: Mus musculus
Database: Enrichr library MGI Mammalian Phenotype 2017
Set type: genes associated with a phenotype

Genes (15):
Fas Nlrp3 Cx3cr1 Il6 Mgat5b Slc33a1 Lgals3 C3 Fxn Mmp2 Cd4 Fasl Gnptab Lancl1 Ppt1
